Dextromethorphan
Homo sapiens, Enrichr library IDG Drug Targets 2022

Set type: protein targets of a drug or compound
Resource: https://drugcentral.org/

Genes (15):
GRIN1 GRIN2C GRIN2A SIGMAR1 TAS2R46 SCN1A GRIN3A GRIN2B SLC6A4 SCN2A CYP2D6 SLC22A1 GRIN2D GRIN3B SCN3A
